Organism: Homo sapiens
Source: Gene Ontology annotations
Aspect: biological process
Evidence codes: IDA direct assay

Genes annotated directly (2):
- LGALS3 (galectin 3): involved in, IDA PMID:26582946
- CD300A (CD300a molecule): involved in, IDA PMID:10540326

Further genes annotated to more specific terms (1):
- ZBTB7B (zinc finger and BTB domain containing 7B)

GO term: negative regulation of NK T cell activation
Any process that stops, prevents, or reduces the frequency, rate or extent of natural killer T cell activation.
Identifier: GO:0051134
Synonyms: down regulation of NK T cell activation; down-regulation of NK T cell activation; downregulation of NK T cell activation; negative regulation of natural killer T cell activation; negative regulation of natural T cell activation; negative regulation of NK T lymphocyte activation
Parent terms: is a negative regulation of alpha-beta T cell activation; is a regulation of NK T cell activation
Regulates: negatively regulates NK T cell activation
Child terms with annotated genes: negative regulation of NK T cell proliferation (1)
